Organism: Homo sapiens
Source: miEAA, miRTarBase mature

microRNAs (26):
hsa-miR-1-3p, hsa-miR-126-5p, hsa-miR-1299, hsa-miR-137-3p, hsa-miR-202-5p, hsa-miR-21-5p, hsa-miR-26a-1-3p, hsa-miR-26a-2-3p, hsa-miR-3149, hsa-miR-335-3p, hsa-miR-337-3p, hsa-miR-362-5p, hsa-miR-3685, hsa-miR-412-3p, hsa-miR-4699-5p, hsa-miR-4782-5p, hsa-miR-4795-3p, hsa-miR-496, hsa-miR-500b-5p, hsa-miR-501-5p, hsa-miR-516b-5p, hsa-miR-5701, hsa-miR-5706, hsa-miR-628-5p, hsa-miR-6754-3p,
hsa-miR-6837-3p

microRNA set: ZNF326
